# sympathetic neuron projection guidance (GO:0097491)

Organism: Homo sapiens
Source: miEAA, GO Annotations indirect mature

microRNAs (58):
hsa-miR-486-5p, hsa-miR-6878-5p, hsa-miR-6770-5p, hsa-miR-5703, hsa-miR-3163, hsa-miR-4656, hsa-miR-6813-5p, hsa-miR-4755-3p, hsa-miR-6889-5p, hsa-miR-4706, hsa-miR-5011-5p, hsa-miR-16-5p, hsa-miR-6085, hsa-miR-196a-5p, hsa-miR-190a-3p, hsa-miR-4516, hsa-miR-374b-5p, hsa-miR-3937, hsa-miR-223-3p, hsa-miR-6787-5p, hsa-miR-206, hsa-miR-6883-5p, hsa-miR-3179, hsa-miR-656-3p, hsa-miR-5692c,
hsa-miR-9-5p, hsa-miR-4749-5p, hsa-miR-4728-5p, hsa-miR-181a-5p, hsa-miR-1908-5p, hsa-miR-6777-5p, hsa-miR-374c-5p, hsa-miR-26a-5p, hsa-miR-374a-5p, hsa-miR-5692b, hsa-miR-185-3p, hsa-miR-369-3p, hsa-miR-320a-3p, hsa-miR-335-5p, hsa-miR-124-3p, hsa-miR-663a, hsa-miR-6083, hsa-miR-1277-5p, hsa-miR-3145-3p, hsa-miR-3154, hsa-miR-338-5p, hsa-miR-218-5p, hsa-miR-10b-5p, hsa-miR-338-3p, hsa-miR-152-3p,
hsa-miR-1-3p, hsa-miR-4434, hsa-miR-655-3p, hsa-miR-6785-5p, hsa-miR-331-3p, hsa-miR-186-5p, hsa-miR-148a-3p, hsa-miR-149-3p
